ATF2 (activating transcription factor 2)
Homo sapiens, ChEA3 tissue library, other lower GI

Content: genes co-expressed with the factor in samples of this tissue

Co-expressed genes (300):
MIB1, MAP3K7, PRKD3, PTAR1, SMARCAD1, MARCHF7, TMEM106B, LTN1, RPRD1A, SMAD4, ZNF12, UBE3A, XPO4, SP3, HAUS6, SMAD5, TASOR, MEX3C, ZNF354C, TENT2, FRS2, CLOCK, CEP120, SMARCA5, TOP2B,
LATS1, HECTD2, ZNF17, TRIM33, PCNX4, CPSF6, RBM26, GABPA, ZBTB41, TNKS2, ZBTB33, NEDD1, RASA1, G3BP1, DIS3, YTHDC2, RB1, HCFC2, AKAP11, WDR36, ZMYM2, ALG10B, PDS5A, GNPDA2, ZBTB44,
UBA6, FAM13B, MATR3, ZNF780B, CHML, MANEA, ZBTB11, POT1, RBM27, AFF4, LEMD3, MFAP3, PLEKHA8, NHLRC2, XPO1, ZNF146, G2E3, SOS1, OSBPL8, SNX13, BRAF, ZNF736, ZFP28, HLTF, MON2,
LANCL1, EPC2, IPO11, PJA2, ZNF441, QSER1, OXR1, DZIP3, FKTN, WDR26, CCDC14, FHIP2A, ACAP2, TMED8, MAP4K5, FBXO11, NUP58, MED23, RC3H1, BTBD1, ZNF510, CASD1, RNF138, TMEM168, ZYG11B,
RBAK, PPIP5K2, MED13, KATNAL1, BCLAF1, GPR180, ZFP1, SCFD1, ZC3H11A, FBXO30, ZMYND11, RYK, MAPK8, MTX3, TOPBP1, NCBP1, ATAD1, TNPO1, PPP6R3, SCYL2, KLHL9, MBTD1, QKI, ZBTB1, PTPN4,
ZNF184, CEP85L, SNX14, CAPN7, TRAPPC13, BRWD3, RMP64, SF3B1, EXOC5, NFYA, LNPEP, EPM2AIP1, ZNF41, AGPS, STRN, ZNF207, ZDHHC17, SLC30A9, KLHL7, ZNF260, VPS54, RLIM, RANBP2, ZNF644, ZNF25,
DESI2, MFN1, BMI1, PIK3C2A, TIGD7, HNRNPLL, INTS6L, CCNC, RC3H2, EIF2AK2, FBXO3, NUP54, HACE1, TRIM23, RBBP9, PRMT3, DCLRE1A, UBE4A, ATP11C, ZFX, MINDY3, BNIP2, TPP2, RCBTB2, SLC35A5,
PAXBP1, SLC25A40, RNF139, ZNF300, PHC3, BPNT2, DCUN1D1, DMTF1, PRKAR1A, RNF38, ZNF107, TIA1, CAMSAP2, SLC71A1, HSPA13, GUF1, CUL3, TBCEL, CCNJ, ZFP62, LIN54, CHIC1, ZKSCAN8, DNAJB14, FUBP1,
ZNF24, AEBP2, POLR2M, UBR3, TNKS, MSL2, INPP5F, PRKCI, CNOT6, PPP3CB, DPY19L3, AQR, PAIP1, SPIN1, KANSL1L, NUFIP2, CANX, INTS2, CHD1, ZNF655, ZNF638, MAP4K3, SPAG9, INTS8, SLC30A6,
OSBPL9, FBXL3, POLR2B, CGGBP1, MKLN1, ABCE1, USO1, OPA1, CRYZP1, STAG2, FBXO28, PAPOLA, TRAPPC11, ADAM17, LRP6, UBXN2B, UBA3, ZNF654, MTMR6, SAMTOR, SPRED1, IMPACT, NEMP1, SMC6, DDX17,
ERGIC2, PGM3, CDC27, MAP3K2, EFCAB7, TAS2R14, HS2ST1, TMEM184C, CPNE3, SS18, MYSM1, ELMOD2, RBM12B, TRPC1, WDR41, USP33, ZNF75D, ADAM10, FEM1C, USPL1, CSDE1, RBM12, RB1CC1, ETAA1, ZNF181,
GTF3C4, SENP6, WDR48, RAB11FIP2, ASF1A, ZNF81, CACNA2D1, DCUN1D4, TADA1, UHRF2, ARL5B, PUS7L, ZNF678, AGL, SLC25A36, COG3, CMTR2, ZNF84, PUM2, CBFB, RANBP6, CDH12P2, DGKH, ZNF254, ZFYVE16
